# Sgms1

Organism: Mus musculus
Source: miEAA, miRTarBase mature

microRNAs (12):
- mmu-miR-692
- mmu-miR-129-5p
- mmu-miR-466q
- mmu-miR-466i-3p
- mmu-miR-804
- mmu-miR-450b-5p
- mmu-miR-3572-3p
- mmu-miR-362-3p
- mmu-miR-466n-3p
- mmu-miR-124-3p
- mmu-miR-329-3p
- mmu-miR-1912-3p
